# PMC7876150-41419 2021 3436 MOESM29 ESM.xlsx-HER2-Ensembl ID ERBB2

Organism: Homo sapiens
Source: Enrichr library Rummagene kinases
Set type: gene sets mined from supplementary tables of open-access papers
Resource: https://rummagene.com/

Genes (10):
ACER3, B3GALNT1, CERS5, CERT1, ELOVL5, HEXA, KDSR, SGMS1, SLC33A1, UGCG

Study: PMC7876150
